Organism: Homo sapiens
Source: Enrichr library DisGeNET
Set type: genes associated with a disease
Resource: https://www.disgenet.org

Genes (66):
BMP2, RUNX2, HNRNPD, LEP, MSTN, ATHS, VDR, TPMT, SPP1, PTK2, SPARC, KDR, PTX3, PTH1R, DECR1, TRPC6, LDLR, STAT5A, SLPI, EGFR, ACE, EDN1, SGK1, PDLIM3, TNFRSF11B,
FGF23, ASRGL1, NAT10, STAT5B, ALPL, ALPP, HMOX1, IL15, ANGPT2, MGP, MEN1, CITED2, VCAM1, STX2, CCL27, TGFB1, GCM2, EPO, GHRL, FLT1, AGL, FAS, MTHFR, NOS2, NOS3,
RN7SL263P, TGFBR1, HPT, ICAM1, APOA1, MC4R, ADIPOR1, AOC3, PROS1, PTH, TH, IL6, KL, AGER, PROC, ATRNL1

Gene set: Uremia
